Organism: Xenopus tropicalis
Source: Gene Ontology annotations
Aspect: molecular function
Evidence codes: IBA biological aspect of ancestor; IEA electronic annotation

Genes annotated directly (2):
- aars2 (alanyl-tRNA synthetase 2, mitochondrial): enables, IBA
- aars1 (alanyl-tRNA synthetase 1): enables, IBA

Genes annotated directly: enables, IEA (10):
aarsd1, dtd1, dtd2, iars1, iars2, lars1, lars2, prorsd1, vars1, vars2

GO term: aminoacyl-tRNA deacylase activity
The hydrolysis of an incorrectly aminoacylated tRNA.
Identifier: GO:0002161
Synonyms: aminoacyl-tRNA editing activity
Parent terms: is a carboxylic ester hydrolase activity; is a catalytic activity, acting on a tRNA; is a deacylase activity
Child terms with annotated genes: Ser-tRNA(Ala) deacylase activity (1); D-aminoacyl-tRNA deacylase activity (2)
